# negative regulation of muscle organ development

Organism: Danio rerio
Source: Gene Ontology annotations
Aspect: biological process
Evidence codes: IGI genetic interaction

Any process that stops, prevents, or reduces the frequency, rate or extent of muscle development.

Genes annotated directly (2):
- ptch2 (patched 2): acts upstream of or within, IGI with hhip PMID:16765934; IGI with ZFIN:ZDB-MRPHLNO-050308-3, ZFIN:ZDB-MRPHLNO-061130-1, ZFIN:ZDB-MRPHLNO-061130-2 PMID:16765934
- ptch1 (patched 1): acts upstream of or within, IGI with ZFIN:ZDB-MRPHLNO-050308-1, ZFIN:ZDB-MRPHLNO-061130-1, ZFIN:ZDB-MRPHLNO-061130-2 PMID:16765934

Further genes annotated to more specific terms (1):
- mstnb (myostatin b)

Identifier: GO:0048635
Synonyms: down regulation of muscle development; down-regulation of muscle development; downregulation of muscle development
Parent terms: is a regulation of muscle organ development; is a negative regulation of developmental process; is a negative regulation of multicellular organismal process
Regulates: negatively regulates muscle organ development
Child terms with annotated genes: negative regulation of striated muscle tissue development (1)
